# maintenance of centrosome location

Organism: Macaca mulatta
Source: Gene Ontology annotations
Aspect: biological process
Evidence codes: IBA biological aspect of ancestor; IEA electronic annotation

Any process in which a centrosome is maintained in a specific location within a cell and prevented from moving elsewhere.

Genes annotated directly (5):
- SPOUT1 (SPOUT domain containing methyltransferase 1): involved in, IBA
- TBCCD1 (TBCC domain containing 1): involved in, IBA; IEA
- AKAP9 (A-kinase anchoring protein 9): involved in, IBA; IEA
- GPSM2 (G protein signaling modulator 2): involved in, IEA
- LOC114669849: involved in, IBA

Identifier: GO:0051661
Parent terms: is a centrosome localization; is a maintenance of organelle location
